# hsa-miR-4671-3p

Organism: Homo sapiens
Source: Enrichr library TargetScan microRNA 2017
Set type: predicted targets of a microRNA
Resource: http://www.targetscan.org/

Genes (1528):
LRBA, NIPSNAP2, MTRF1L, PDE8A, S1PR2, ZNF44, PPP1R14C, IQCF3, PIK3C2A, SPOCK1, GXYLT1, SLC71A1, JAKMIP3, TBC1D30, SPART, AHRR, PAQR8, FAM135A, CCDC148, HAPLN1, ZNF853, TACC2, PPP2R5D, AAK1, ZNF449,
HECTD1, IQGAP2, DCDC2, MAPK1, DORIP1, SBNO1, NEXMIF, IRF6, ATP2B2, ZFAND5, PAPOLG, RFWD3, RBM17, SSTR1, R3HDM4, H6PD, CYP4F2, GPC6, TARDBP, RXRA, PRR34, USP3, KSR2, DCP2, RNF41,
SGCD, TBX15, SMN2, ABCE1, TSPAN11, CLIC4, CPT1A, FMNL3, RPRD1A, ZNF649, EPHA7, GJA1, TOM1L2, GAPT, ERCC4, TXK, CC2D1B, TBC1D12, PDE7B, SRSF3, KBTBD11, DDX6, PKN2, ROCK2, RO60,
UPK1B, MPP3, POTEM, SPAG8, TRERF1, MIER1, C12orf75, AFAP1L2, TMPRSS11BNL, RAB6B, NUCKS1, SMC1A, KRTCAP3, GHSR, RASSF2, SLC17A9, TNKS, RNF157, TOB1, CMYA5, SRSF2, SMARCD2, PAN3, LIN54, FHIP2A,
POP7, PTEN, LMBR1, ACBD5, PPP2R3A, FAAP100, SHISA2, RDX, FUT4, DSEL, TMEM74, CAVIN4, BRAP, AK1, STAT1, UNC5C, MPRIP, LRP6, CSGALNACT2, POTEA, SATB1, PEX5L, ST8SIA1, PPFIA2, WDTC1,
ZFP3, RAG1, TPP1, GAA, KASH5, PDLIM2, TRAM1, DIRAS2, GYS2, PPP1R9A, NT5DC3, PLCB4, CAMSAP1, ENPP5, MSANTD4, LGALSL, PCDH15, NAA38, RANBP2, FNDC4, SPTLC1, ZBTB26, TOB2, NACC2, PLEKHF2,
HAUS5, BEND4, BUB1B, LONRF1, ANKRD52, SEL1L3, BPTF, UBA3, MAT2B, ILDR2, TSHZ2, OPA3, SYT15, NOLC1, CCNE2, MBTPS2, TEX2, SEH1L, RBM43, RASGEF1A, XYLT1, CPS1, RBBP9, HTATIP2, CPSF6,
SERBP1, CASP9, SHISA4, CDKL2, MYO10, HADHA, CACNG2, OTULINL, ARHGEF12, POLR1F, C3orf70, ARHGAP20, NAP1L3, ARF6, AIFM2, PKNOX1, ZNF559-ZNF177, FNBP4, NECAP2, CDK5R1, YAF2, SPAG1, UBE2K, ZHX3, NRBF2,
HIBADH, DAPK1, RAB43, DNAJC16, RNF180, ACBD3, ASB4, TMEM87B, WNT5A, ARL5B, KMT2C, IFITM10, LRRK2, HNF4A, SYNPO2L, SCUBE2, KIF16B, ZFP91, RBFA, IMPDH1, QKI, RNF38, MGAT4A, RDH5, MYBL1,
DCPH1, ADAM12, DOC2A, CTDSPL, MAST4, ZDHHC15, USP46, STIMATE, SPATA6L, DMTN, ZNF704, WNT7B, PRAMEF17, SLC38A11, BNC2, CIMAP3, IER5L, MIGA1, CHRNA3, BTBD9, CCND3, VCPIP1, CCDC34, KBTBD2, KDM7A,
AKAP10, PBOV1, RAPGEF6, CALM2, ADGRL3, SLMAP, SUN2, KLHL20, SLC6A6, ACTR1B, ADIPOQ, P2RY8, USP13, DOCK8-AS1, EIF4G3, DCTN4, GDA, PDE1B, C16orf82, MCC, ST8SIA2, ZNF470, PSEN1, ZEB1, LDLRAD2,
CEP85L, LCORL, CLN6, RBMS2, MET, GOLGA6L1, DGKB, MTRNR2L7, ZNF132, ENAH, SON, NKIRAS2, ZFYVE16, AVIL, SIX4, CCNY, TMEM250, ITGB8, PABPN1, SLC30A7, SLC9A2, ARFGEF1, EMILIN3, CBFB, NKD1,
SIRPA, NRG4, PRKAB1, CYP2B6, CTSV, TCAIM, ZMYM2, SPOPL, AGL, CNR1, SORT1, FNDC5, AADACL4, MYLIP, IGF1, VANGL2, ANKFY1, PLLP, PRDX6, YIF1B, CLIC5, PIGA, SASH3, PURG, PIANP,
HECW2, DLL1, SECISBP2L, TNFAIP1, PRRX1, LRRTM2, NIPA2, FFAR4, IPO9, EVI5, PARP8, DDX51, LCOR, STN1, FRMD4B, RND2, DLG1, SETD7, HLA-DRB5, NDUFA6, RAB27B, NIN, FEZF1, ALDH3A2, KATNBL1,
CYP4F3, SDR42E1, STRN, PRR13, ZNF24, FAM107B, KIAA0319L, CUL3, LTBP2, TANC2, RBAK, MCUR1, MBD2, TSC1, UBB, CHD7, CLCN6, SMG1, NANOS1, EXOC5, APOBEC4, TYW1B, SRD5A3, HS3ST5, NUDT10,
SV2B, HAS3, FAM221B, GDAP2, TMEM215, DICER1, SNTA1, CYP2U1, SSR3, TSPEAR, TBC1D25, PTBP2, MTURN, GSTCD, NCAM1, BBX, LSAMP, SLC35D1, EPC2, CDK3, DHRS12, PRX, RPL36A-HNRNPH2, SBF2, LYST,
ICAM1, HLA-DOA, MTR, TXNDC15, DPF3, CXCL12, HMGB3, ZNF621, CALB1, DARS1, CLDN1, GNAZ, SFMBT1, SMU1, ZEB2, SPOP, NALF2, SKIDA1, PSTPIP2, C1S, EPN2, KATNIP, MANEA, TLR4, PREB,
PTGR3, ZNF696, FBXO41, CARD10, RBSN, GTF2H5, AGPAT3, SLC60A1, TMEM130, LIN28A, FNBP1L, SYNPO2, JADE3, PCGF5, RALGPS2, SMAD9, FGF13, ACSL1, ZNF771, RIMKLA, GDE1, TMEM135, SNCA, RIMS1, TRIM9,
DBT, ISY1-RAB43, TRPC3, PAPPA, HLA-DPB1, RAB30, PHF14, PI4K2B, EIF5A2, TAOK1, POMP, FAM110C, ARHGAP12, RAB4A, ZNF286A, MSC, ADH5, HAUS2, SEC23B, SYAP1, HYCC2, UBE2H, IL17RD, ZC3HAV1, GSE1,
MYLK3, ATG12, TYK2, CENPBD1P, AMOT, SETDB2, SDK2, MANBAL, ZIK1, MUC20, CPEB2, C4orf33, ST8SIA3, SLC25A27, MPHOSPH9, ACSM2A, ZNF286B, PAX6, HHEX, KRTAP22-2, WNT2B, CPM, APH1B, FOXL2NB, SCRG1,
DELE1, TSHR, CRAMP1, SLC25A43, DDI1, ERMN, GABBR2, LPL, DSC2, FAM78A, LUZP2, PAFAH1B1, PCDHB7, ZNF213, CLTCL1, CPEB4, HES2, SLC25A21, ESR1, PIK3R5, LRP8, MALT1, OSER1, ZNF485, MVB12B,
ATP2A2, CXADR, RAB3IP, PRKAA1, PTPN3, PLEKHG4B, RUNX2, MYT1L, UBR7, MAGEB2, MSRB3, KBTBD8, SEPTIN6, SPESP1, PWWP2A, RARB, BRWD3, EMB, CACYBP, CABP7, JMY, ATAD2B, NIM1K, GINS3, HDDC2,
ZNF609, MTUS2, VPS13D, TMEM92, LRRC2, DDR1, OSBP, TADA1, AGO4, GABRP, FGF5, AKAP11, FBXW4, GABRB2, SRSF11, ASPH, RAB12, AQP7, SIKE1, SPEN, ARMC8, EYA4, MRTFB, SCARF1, NCOA3,
LRRTM3, NPTX1, FOSL1, GATAD2B, ELF1, BUB3, PLPBP, PTGER3, CALN1, TRIM2, PLRG1, ACSM5, SNRPE, PNMA3, ZNF594, MAPRE1, PPARGC1A, PRKAA2, UBE3B, ENTR1, HEATR5A, HTR1F, DGKE, IKZF2, INHBE,
TENM1, ZNF148, NMNAT1, HEMK1, LEFTY1, SLC7A2, GPR82, CD69, ATF7, MOB1B, DAPP1, TNFSF4, PDS5A, MBL2, NKAPD1, REXO1L1P, BHLHE40, PIP4P2, HCFC2, KCNH8, DNAAF6, DNAJB7, GSTM5, NFYC, MAP4K4,
DPH3, ZBTB40, GJC1, NUDT4, ARHGAP24, PRKACB, TRIM23, COX20, LY75, ABCA13, SARM1, FARSB, ACSS1, ARHGAP32, EPHA10, TRAPPC8, DLD, SPARC, ACVR1C, SYT9, SEMA3D, SLC39A10, DEPDC1, SLC6A2, MED7,
NTM, MTFR1, ZNF2, C8orf44, AMER1, LYLDT1, PAFAH1B2, WRAP73, TMEM150C, PHF12, THBS3, SCN3A, SYN2, MYO1A, WWC2, ZXDB, MR1, CNOT2, GPBP1, JADE1, ZXDA, KMO, RAB10, MARF1, CARF,
ZNF566, CLOCK, SRXN1, CCDC91, GRIN3A, NUP58, AMOTL1, CDKN1A, UBXN2B, ZSCAN25, APOBEC3H, SFMBT2, TLL1, RBM4, SNX2, RASA1, SEMA5B, FSTL1, ZNF75A, KCNK10, SERINC3, PRKRA, SLC30A2, TCAP, SFRP1,
FAM222A, UNC45B, PLEKHS1, GOPC, ADCYAP1, SPIRE1, LPIN1, AK9, MTRFR, CD302, CLCN5, ARHGEF4, BTG1, SLC7A8, NFATC2, QSER1, HPSE2, DIS3, ZNF555, NEMP2, SMDT1, ARHGAP11B, TMEM236, RCOR1, ACADSB,
CDK6, RPL36A, GABRA4, NSD3, DOK6, DACH1, OAS2, KIAA0040, WASF2, MMGT1, FAM169A, ERAP1, ERP44, PRUNE2, POU6F1, SRPRB, DIAPH3, USH2A, CACUL1, SEC22C, ZCCHC24, TMEM101, TSPAN3, ITGA6, EPB41L5,
FBXO9, PMEPA1, RAB1A, ZNF614, FLT1, PGM2L1, METAP1, SYCP2, AGPAT4, FBXO36, MDM4, CD6, PSMF1, AQP2, ANKRD36B, TMOD3, AKT1, GZF1, MBLAC2, TRAM1L1, LMX1B, ZNF862, SLC36A1, TARS3, NOTCH2,
TSHZ1, WDR55, THOP1, ELL2, ZNF714, CPEB3, SPATA2, RAB22A, SNPH, SLC14A1, FGF11, BTAF1, EXTL1, CLN5, ENOX2, SLC2A13, PTP4A2, NLRP1, TNFSF12, STXBP5, NKX3-2, OGA, SLC26A4, MBP, C17orf75,
LMO4, LPP, RUNDC1, LMBR1L, SNAP25, CNPY1, EIF2AK3, SLC13A1, MAML2, TSLIG3A, TPD52L3, TFEC, PPARG, SMN1, IGSF3, HELZ, ZNF333, MAP1B, ITK, NSD2, CRACD, HLA-DPA1, SPEF2, ZDHHC2, RSL1D1,
MLLT6, SYBU, PLSCR4, KSR1, FAM110B, KLHL28, DENND1A, SRFBP1, MYB, EFS, FZD3, CFHR5, PGR, IKBIP, SPRN, EIF2AK1, TSPYL5, STK33, STAU2, MCHR1, GOLGA6D, RNF103-CHMP3, CEP170, FUT1, KCNH6,
LY75-CD302, SAR1B, SHLD2, IQCJ, LACC1, TXLNB, PITX2, FOXI1, CAMK2D, MFAP3, WNK1, FNBP1, TACR1, PDZD11, CAPRIN2, PLEKHA6, SH3BP5, ZCCHC14, RELB, GIGYF2, ZNF678, FAM13A, CR2, NR3C2, HES1,
ITPRIP, TMEM47, PNRC1, DLG3, ARK2C, ZHX1, VSTM4, TYW1, SLC35G1, SAMD12, RGS6, CNOT11, BCL2L2-PABPN1, TMC2, UNK, ULK2, TPCN1, KLF17, WDR35, NPR3, LDAH, CCN3, DLC1, UBL4A, ETHE1,
CASC3, MYORG, RFT1, SMAP1, IKZF4, CPEB1, HYCC1, CNOT6L, TDRD6, CEACAM6, ATG2B, ZNF800, RIC8B, MGAT5B, ADCY1, UNC13A, PUM2, AMMECR1, ARID5B, GABRE, MRS2, CD58, MYH14, LRRC8C, MNT,
EBF3, TRIB1, CD44, SOCS4, ZBTB21, XPO4, TRIM4, AFAP1L1, DDX54, TMEM170B, ZDHHC23, SELENOI, TIPE3, BAZ1A, ADAM11, SYT14, ZBTB37, SOCS5, KCNA4, ZNF492, TRPM1, CT55, TMEM182, WDR33, CDK19,
RAI2, CRMP1, PTPN2, LRP1B, CTTNBP2NL, PRDM2, TRAM2, AGPAT5, DEPP1, JARID2, VSIG10, LOXL3, PDGFRB, GRHL3, PRH2, RBM25, NR3C1, RIMBP2, HPCAL4, PHKG2, PTPN1, RUFY4, SHANK2, USP47, CYB561D1,
RET, MOB3B, PAK5, ASB10, PATJ, MAPK14, TNRC6B, ESRP2, COL10A1, ZNF529, ATXN1, ESCO2, OSBPL10, SLC37A3, GRIK2, UBAP1, SMARCAD1, ZSWIM2, PRR32, WIPF2, SLC44A1, HMGN4, AP1B1, C9orf78, CDC73,
G6PC1, SIK3, HOXA1, DCUN1D1, CCDC146, ATP6V0A1, VAV2, ADAMTS2, STK17A, PGM5, SLC25A32, BAHD1, KRTAP5-9, PACRGL, SLC6A15, METTL4, SF3A1, RAB5A, FBLN7, TENT5C, NFIA, ZBTB7B, IL15, UBL3, FRZB,
PTPRG, TTC33, SH3D19, SNX8, MYO1H, NHSL1, RUNX3, EGLN1, WBP2NL, CHST11, THSD7A, FJX1, LUC7L3, ABCB5, CD47, NPNT, TMOD1, SH2D1A, PTER, GABRR1, AARS2, CHMP4C, CISD2, EPHA3, LRRC8B,
MMP19, RALA, TACC1, HOMEZ, GUCA1A, VCF1, RBM8A, CDC50A, KRTAP26-1, ZBTB38, ZNF814, PELI1, PPHLN1, FNIP2, SLC30A10, PRKAR2A, ST8SIA5, THBS1, KLF3, USP8, LRP2BP, RRAGD, FKBP5, CARINH, FLI1,
NUAK1, GLUL, APAF1, RTCA, PPP2R2A, ITGAL, HPRT1, OLFM3, WDFY3, IRF1, STRIP2, PRKCE, KLHL3, FREM2, CHST1, COL4A4, SAP18, HOOK3, NRP1, LRATD2, DOCK3, ARIH1, VGLL4, C7, GOLGA6L6,
MTMR12, APOL6, DEDD, DLG2, GIT2, LMLN, RALGPS1, OTUD3, LDLRAD4, SPATA13, ALG2, GJA3, NDRG2, EDAR, DCAF4L2, MTMR6, FBXO28, BACH2, RASSF3, DNAJC27, SEL1L, ZNF473, LIX1L, MID1IP1, HNRNPH2,
CEP170B, TRIM67, HSP90AA1, XRN1, ZNF107, CGGBP1, ATRX, GTPBP10, LRP12, MTCL1, ARHGEF37, SCN1A, FAM81A, SMYD1, MTMR10, PDE4B, MTDH, ZFHX3, LYRM2, FAM124B, GSTM1, UHMK1, USP31, ULK3, ADAMTSL5,
KANK4, ZNF564, PHF24, CCDC126, SCN4B, XK, CCDC9B, MGRN1, NFYA, SPRED1, ENPP6, NANP, GSTM4, LIG4, NKPD1, CORO2A, RNF11, ANKRD44, ZIC5, CDK2AP2, MAF, UPP2, GPAT4, SLC12A5, ZNF385C,
IMPG2, KCNN3, MCL1, RASAL1, IRAK3, MB21D2, TES, RFK, SLC25A40, RAP2C, RPP30, HEPACAM, AFF3, SH3BGRL2, KCTD10, ARL4A, HUNK, HCN1, NSF, SLC24A2, FBXL17, GNPNAT1, ZNF695, NAV1, PRLR,
FOSL2, PCLO, NAP1L1, CTXN2, ZXDC, MXRA7, TRARG1, SELENOT, GHITM, KCNJ11, FMN2, PDE4DIP, ZKSCAN3, ACVR1, LPGAT1, VNN1, PIGX, DNM1L, EXOG, GAB2, ZC3H12B, FBN2, GLRB, SLC35E1, UBN2,
CASP10, B4GALT6, RAB33B, ZBTB6, ZNF518A, CREB5, QRSL1, GPR65, KCNK1, PPP3CA, VAPA, ULBP1, ARHGEF26, WDCP, PLXNA2, TTYH1, MAPK1IP1L, CHRNB2, SLC2A4RG, ZNF831, PDE4D, G0S2, RBM41, CDC42EP4, SDC4,
DCUN1D5, PLEKHA8, DIP2C, PAIP1, AEN, NUP133, EPS15, FERMT2, RHBDL3, KLF11, EDA, KIAA0319, METTL16, GATC, NPAT, USP9Y, KCNJ2, ZNF3, ZNF177, HIVEP2, KLHL15, F13A1, CNOT6, SC5D, ENDOD1,
BCAT1, AKIRIN2, MAPK6, SLAIN1, POP1, CLIC2, YDJC, WRN, LCLAT1, PRRT2, TMEM167A, LSMEM1, CXorf65, MAP7D3, DCAF10, GORASP1, KIF23, UQCRQ, POT1, BNIP1, BSN, FOXK1, FAM20B, RTKN2, SLC7A1,
CILK1, STIM2, FUT9, RPS6KL1, NCOA7, TPM3, DNALI1, GSTM2, ARL6IP1, LARP4B, SLC17A4, AARD, AJAP1, TP53INP1, NCALD, SLC37A4, MTRNR2L10, CREB3L2, RFX7, COG6, PALS1, NYAP2, CBLN3, TMCC1, LDOC1,
TTYH3, GARRE1, C2orf15, TBPL1, MRI1, SLC10A3, DRC10, GPT2, ADGRL1, CDV3, KIAA1328, CSMD1, MKNK2, DHX33, TSPAN2, SACK1D, STX7, WIPF1, G3BP2, DYNLL2, MYO6, GPR155, RAVER2, NRIP1, PSAP,
RAP1A, CTC1, TMEM254, C5orf22, ALDH7A1, PRICKLE2, EDNRA, FSD1L, C1RL, AKR1B1, ZMAT3, MAP4K5, LYPLA1, AZIN1, MYCT1, NTRK2, HEPH, SLC8A1, NUFIP2, MDGA2, ARSF, AAGAB, ARMH3, ATP9A, FMR1,
ORAI2, PHLPP2, ZBTB47, ZC3H12C, SIPA1L2, TAC1, TIPE2, HK2, CBY1, C21orf58, ADD1, SS18L1, MYPN, SHE, AREL1, PEG3, KLLN, CCSER2, HIF1AN, DSTYK, GLYATL1, APPL1, ITPKB, TFB1M, PFN4,
LZTR1, MYO5A, PPARGC1B, TFDP2, RTKN, PARM1, PTPRD, ZBTB41, AXIN2, ZBTB4, CLIP1, CDC14A, CERS3, ZNF582, ACVR2B, CYTH4, FAM204A, UQCRB, PRR11, KCNJ10, MTMR9, IL2RA, INKA2, TMSB4Y, SEC14L2,
COX5B, HNMT, MED15, PHF20, PICALM, CDS1, FANCA, CA13, PNPO, TNN, SGMS2, ARL17B, DZIP1, CCDC71L, BRWD1, BANK1, CDON, RABEPK, LHCGR, ANKRD33B, MASP1, TBL1XR1, FAXC, KIAA1549, POU4F1,
MARK3, OTX2, FAT3, PDK1, RBFOX2, TGFB2, FAM13B, CHMP3, VPS37A, DSG1, KCNJ5-AS1, PSD3, STXBP4, IL13, TGFBR1, CD2AP, TENT2, KIF1B, HSF5, FMO3, ADAM9, IL6ST, MBNL3, SYT2, FOXE1,
MACROD2, SYNE1, NAV2, DERA, CD27, DCLK3, VEPH1, TUBGCP5, KCNE5, RAB3B, SLC24A1, BCLAF3, PDIK1L, DRC4, PHAF1, OR2H1, STEAP4, MDFIC, MECP2, CDIP1, LIPA, PTGFR, WDR5, ACP3, RAPH1,
PIGK, SMAD2, SUB1, ZNRF3, ARL17A, CPPED1, RNF43, TNRC6A, ZFAT, ADAMTSL1, ST18, KCNAB1, HNRNPC, UTP25, CMTM4, ACVR2A, NTS, CUL1, SPHK2, TMEM235, GLIPR1, ARSD, SLC6A4, IVNS1ABP, UBE2D2,
ZNF25, ZNF275, AKAP13
